GO term: cystine:glutamate antiporter activity
Species: Danio rerio
Database: Gene Ontology annotations
Description: Enables the transfer of a solute or solutes from one side of a membrane to the other according to the reaction: cystine(out) + glutamate(in) = cystine(in) + glutamate(out).
Identifier: GO:0015327
Parent terms: is a sulfur amino acid transmembrane transporter activity; is a L-glutamate transmembrane transporter activity; is a antiporter activity; is a modified amino acid transmembrane transporter activity
Aspect: molecular function
Evidence codes: IBA biological aspect of ancestor

Genes annotated directly (1):
- slc7a11 (solute carrier family 7 member 11): enables, IBA
